Organism: Homo sapiens
Source: Harmonizome dataset DisGeNET Gene-Disease Associations
Set type: disease
Association: gene-disease associations curated from genetic association studies
Measurement: genetic association by data aggregation from genome-wide association and other genetic association studies

Genes (57):
- EMILIN1 (elastin microfibril interfacer 1)
- CDH11 (cadherin 11)
- HEY2 (hes related family bHLH transcription factor with YRPW motif 2)
- IL37 (interleukin 37)
- MAS1 (MAS1 proto-oncogene, G protein-coupled receptor)
- SMAD6 (SMAD family member 6)
- MGP (matrix Gla protein)
- NOS3 (nitric oxide synthase 3)
- CRP (C-reactive protein)
- P2RY2 (purinergic receptor P2Y2)
- FN1 (fibronectin 1)
- PLA2G7 (phospholipase A2 group VII)
- NKX2-5 (NK2 homeobox 5)
- ADAMTS5 (ADAM metallopeptidase with thrombospondin type 1 motif 5)
- LPA (lipoprotein(a))
- APOE (apolipoprotein E)
- TRIM72 (tripartite motif containing 72)
- CTSS (cathepsin S)
- STS (steroid sulfatase)
- CACNA1C (calcium voltage-gated channel subunit alpha1 C)
- IL6 (interleukin 6)
- REN (renin)
- SOX9 (SRY-box transcription factor 9)
- PLPP3 (phospholipid phosphatase 3)
- MMP9 (matrix metallopeptidase 9)
- ENTPD1 (ectonucleoside triphosphate diphosphohydrolase 1)
- TNFAIP6 (TNF alpha induced protein 6)
- MMP2 (matrix metallopeptidase 2)
- ACE2 (angiotensin converting enzyme 2)
- CNN2 (calponin 2)
- NT5E (5'-nucleotidase ecto)
- CCL4 (C-C motif chemokine ligand 4)
- SLC20A1 (solute carrier family 20 member 1)
- DPP4 (dipeptidyl peptidase 4)
- BGN (biglycan)
- POU1F1 (POU class 1 homeobox 1)
- TGFB1 (transforming growth factor beta 1)
- SPP1 (secreted phosphoprotein 1)
- AKT1 (AKT serine/threonine kinase 1)
- IL32 (interleukin 32)
- MATN2 (matrilin 2)
- TNF (tumor necrosis factor)
- NOTCH1 (notch receptor 1)
- GATA5 (GATA binding protein 5)
- IL1B (interleukin 1 beta)
- RUNX2 (RUNX family transcription factor 2)
- RBPJ (recombination signal binding protein for immunoglobulin kappa J region)
- TMEM201 (transmembrane protein 201)
- EGFR (epidermal growth factor receptor)
- TGFBR2 (transforming growth factor beta receptor 2)
- CP (ceruloplasmin)
- GCG (glucagon)
- ACAN (aggrecan)
- PCSK9 (proprotein convertase subtilisin/kexin type 9)
- KL (klotho)
- FOXC1 (forkhead box C1)
- ENPP1 (ectonucleotide pyrophosphatase/phosphodiesterase 1)

Gene set: Aortic Valve Disorder
Link: https://www.disgenet.org/browser/0/1/0/C1260873
